Gene list: abnormal thyroid follicle morphology
Species: Mus musculus (genes given as human orthologs)
Database: Harmonizome dataset MPO Gene-Phenotype Associations
Description: any structural anomaly of the small spherical vesicular components of the thyroid gland that are lined with epithelium and contain a colloid substance that both serves as a reservoir of materials for thyroid hormone production and stores thyroid hormones (Mammalian Phenotype Ontology, MP_0004696)
Link: http://www.informatics.jax.org/searches/Phat.cgi?id=MP:0004696
Set type: phenotype
Association: gene-phenotype associations from phenotyping studies of knockout mice
Measurement: association by various assays depending on phenotype

Genes (18):
ABCA5 ATCAY CAV1 CGA DUOX2 FAS LHX3 MANBA MARVELD2 NKX2-1 PAX8 PTEN RUNX2 TG THRA THRB TPO TSHR
